Organism: Homo sapiens
Source: Enrichr library Rare Diseases AutoRIF ARCHS4 Predictions
Set type: genes associated with a disease
Resource: https://amp.pharm.mssm.edu/geneshot/

Genes (200):
MAPK8IP3, ATP2B2, EEF1A2, ATP6V0A1, PKD1, FAIM2, SCARB2, PPFIA4, ATP2A2, UBR4, ADGRB2, CNTNAP1, SHISA4, NGEF, EPB41L1, PPP2R2C, DOCK3, CALM3, DVL1, BRSK1, ASPNAT, TMEM151B, RUSC2, PLXNA1, BLTP2,
HTT, NFE2L1, BCL2L2, LMTK3, MINK1, NPTXR, ABR, SBF1, RP11-958N24.1, ARHGEF11, FAM168B, THRA, LYNX1, CLSTN3, KCNC1, MYO5A, BSN, TMEM63B, ARHGEF12, SLC12A5, ADORA1, KCNA2, STX1A, MICAL3, MEGF8,
GNAO1, ARHGEF25, MPRIP, PPP3R1, DYNLL2, SV2B, DIRAS1, PI4KA, NCS1, SPTBN4, ADAM11, KCNMA1, KIF1A, HDLBP, KIF1C, DLG4, DNM1, SIN3B, ANKRD52, MAST2, SNAP25, MAP3K10, MADD, KCNT1, MAPKBP1,
PSD, VPS13D, PIP5K1C, RAB11FIP5, FAM163B, CAMK2B, ABCA2, MAPK8IP2, DNAJB2, TPPP, SORT1, SLC22A17, DCTN1, RP5-1187M17.10, TNPO2, SCAMP5, CAMTA2, MTSS2, SH3PXD2A, DNAJC5, SYNPO, PPFIA3, SYT7, DKK3, DST,
MAP4, TEF, NCDN, TOM1L2, PPIP5K1, ATP1A3, SYN2, PDE4DIP, NRXN2, OGDH, PLEKHM2, GRIN1, CACNA1B, MCF2L, IDS, KCNJ9, PTPA, YWHAG, DYNC1H1, PRKCE, SYN1, SLC17A7, MAP1A, RPTOR, LRP1,
RAI1, CADM3, SPTAN1, PHLDB1, PLXNB2, RAP1GAP, CPLX2, KIF1B, CLIP3, ARHGEF17, SPEG, PDZD4, STX1B, TAOK2, ADGRL1, ARHGAP35, NACC2, NDRG4, SPTBN1, NFIX, UNC13A, GAS7, CLIP2, FAM168A, DNAJC6,
MTCL2, SLC8A2, CD99L2, STXBP1, HCN2, AGAP3, NFIC, SLC6A17, ZHX3, CEP170B, MAPK8IP1, ACAP3, NUMA1, CTIF, ATN1, GDI1, CAMK2A, KIF13A, CDC42BPB, KCNC3, DAB2IP, FBXL16, HERC2, MAPRE3, ZBTB47,
COBL, RASGRF1, PCDHGC5, RIMS3, ADCY1, AK5, NDRG2, TRIO, KIF5A, SNPH, TBC1D9B, PHYHIP, PACSIN1, NCOR2, LGI3, SEPTIN5, ANKH, KLC2, SYP, NDST1, ZC3H7B, SPRYD3, HECTD4, NCKAP1, PRRC2B

Set: Hereditary cerebellar ataxia syndrome of early onset
